# prostatic hypertrophy

Organism: Xenopus tropicalis
Source: Alliance of Genome Resources disease annotations
Evidence codes: IEA electronic annotation

Increase in constituent cells in the PROSTATE, leading to enlargement of the organ (hypertrophy) and adverse impact on the lower urinary tract function. This can be caused by increased rate of cell proliferation, reduced rate of cell death, or both.

Associated genes (25):
- gnrh1 (gonadotropin releasing hormone 1): implicated via orthology, IEA based on Gnrh1 (Rno)
- cftr (cystic fibrosis transmembrane conductance regulator): marker via orthology, IEA based on CFTR (Hsa)
- LOC101730710 (glutathione S-transferase P 1): marker via orthology, IEA based on Gstp1 (Rno)
- casp6 (caspase 6): marker via orthology, IEA based on CASP6 (Hsa)
- fgf7 (fibroblast growth factor 7): marker via orthology, IEA based on FGF7 (Hsa)
- ptgs2 (prostaglandin-endoperoxide synthase 2): marker via orthology, IEA based on PTGS2 (Hsa)
- tp73 (tumor protein p73): marker via orthology, IEA based on TP73 (Hsa)
- rela (RELA proto-oncogene, NF-kB subunit): marker via orthology, IEA based on RELA (Hsa)
- clu (clusterin): marker via orthology, IEA based on Clu (Rno)
- bad (BCL2 associated agonist of cell death): marker via orthology, IEA based on BAD (Hsa)
- pdgfb (platelet derived growth factor subunit B): implicated via orthology, IEA based on PDGFB (Hsa)
- nme2 (NME/NM23 nucleoside diphosphate kinase 2): marker via orthology, IEA based on NME2 (Hsa)
- LOC100490385 (glutathione S-transferase P 1): marker via orthology, IEA based on Gstp1 (Rno)
- myc (MYC proto-oncogene, bHLH transcription factor): implicated via orthology, IEA based on Myc (Rno)
- kdr (kinase insert domain receptor): marker via orthology, IEA based on Kdr (Rno)
- igf1r (insulin like growth factor 1 receptor): marker via orthology, IEA based on IGF1R (Hsa)
- cdk4 (cyclin-dependent kinase 4): marker via orthology, IEA based on Cdk4 (Rno)
- srd5a1 (steroid-5-alpha-reductase, alpha polypeptide 1 (3-oxo-5 alpha-steroid delta 4-dehydrogenase alpha 1)): implicated via orthology, IEA based on SRD5A1 (Hsa)
- casp1 (caspase 1): marker via orthology, IEA based on CASP1 (Hsa)
- pdgfd (platelet derived growth factor D): implicated via orthology, IEA based on PDGFD (Hsa)
- ar (androgen receptor): implicated via orthology, IEA based on Ar (Rno)
- esr1 (estrogen receptor 1): implicated via orthology, IEA based on Esr1 (Rno)
- fadd (Fas associated via death domain): implicated via orthology, IEA based on Fadd (Rno)
- ghrh (growth hormone releasing hormone): implicated via orthology, IEA based on Ghrh (Rno)
- fgf8 (fibroblast growth factor 8): marker via orthology, IEA based on FGF8 (Hsa)

Identifier: DOID:11132
Synonyms: benign prostatic hyperplasia; benign prostatic hypertrophy; prostatic hyperplasia
Parent terms: is a prostate disease
